A427
Homo sapiens, Harmonizome dataset GDSC Cell Line Gene Expression Profiles

Set type: cell line
Association: gene-cell line associations by differential expression of gene across cell lines
Measurement: gene expression by microarray

High expression (316):
DDX3X PCDH7 AP3S1 MYH15 KRR1 EMG1 RFK ARL4A EGLN1 MRAS TRMT112 HCG9 DTNA RFC4 ATG12 TXNL4A PSMD2 S1PR5 ZBED2 STYK1 BTC SPATS2 KRT8P12 SSTR3 TMEM41B
ECT2 TPM3 MYL6 FOXM1 HAPLN2 EPC1 PRKCI B4GALNT1 IMPG1 MLF2 FGF20 NAB2 KCNK7 CBX8 NDUFV2 AKAP8 MCRS1 GUCY2F APEH OMP RNASEH1 TMSB10 TUBA1C CISD1 FAM86C1P
TEAD4 PHB2 HRAS CCNT1 SERPINA2 ENPP3 GCG WNT8B CCDC87 SOX14 HOXC8 KLHL7 EPB42 PDE4D SLC26A4 RPS6KA4 CELA3B HCRTR2 DNAJC9 TMEM47 S100A5 DLEC1 SERPINB2 PAPOLB IFNA2
TRIP13 AIPL1 RRM2 SOCS7 SNTG1 PWP1 ANKRD40 ZNF407 TULP3 GH2 PPBP ULK4 KLK14 NIT2 MIA2 ANXA1 HNRNPA3P1 SIGLEC8 PTMS TMA7 APOF ADRA2C KCMF1 FOXJ2 MGAT4C
TMEM121 ABCB8 KIF24 RABGGTA OR7E37P ALDOAP2 CNOT9 GRIN1 ACTB YY2 F11 SLC4A1 ODC1 GZMH NR5A2 TIPARP PNLIP HTR5A SLC29A2 TIMELESS ADAM3A NAP1L1 APEX2 SNRPG CCL1
INSRR PBOV1 GUCA1B SPAG8 PPP3CB BCHE TUBA1B PIN1P1 HBQ1 MASP1 RMND5B GRIN2C AAAS HDGF CNKSR1 TARBP2 PIP4K2C MAT1A HMGA2 LRRC23 SCTR COPS7A DIO3 CHRND DSPP
FBXL8 ACTL7B SLC5A5 CLEC10A TNNT1 GALR2 LAMC3 SLITRK3 ADAP2 ADRM1 SLC49A3 YBX3 MAP3K12 PF4 METTL1 HABP4 ZNF428 CPOX AKAP4 TRPC7 MYO19 RAP1GDS1 PFN1 FDXR APOA2
SEMA4F HRH3 NABP2 LRRTM4 TBCCD1 KRT36 HEXIM1 EIF4G1 OR6A2 STIP1 CASKIN2 OR2F2 ACRV1 GPR31 ALDH1A1 PDE4B PTP4A2 MRPL11 FBXL14 TUBG1 IFT57 POLR2H OTUD7B POU1F1 SLC10A1
SLC25A31 USP14 GALR1 IFNA7 ICMT CPA2 BLOC1S1 EPHA5 GJA1 GAS2L1 ALB MYL11 LRTOMT GZMK KDM8 CLCN2 GLRA2 S1PR2 CRIP1 PSMC3IP ETV4 PCDH9 TUSC2 CTRL ZBTB7B
FXR1 SPTBN5 EYA3 RABIF GPR45 KIF4A WNT16 TBR1 MTMR7 NPVF STATH PTGES3 PSMD1 MYO7B TIPIN GPR21 ZWINT ALOXE3 PRDM12 AHSG FOXL1 PCDH12 SUOX ESPL1 HSP90AA1
CREM MYO7A KIAA0509 RUSC1 GRM1 RASAL2 DKK1 MYOZ3 RHO TM7SF3 LDHAL6B IL2 SLC25A10 ADIPOR2 PLCB3 ACOT7 SLC22A2 SEC14L5 GNAT3 CLCNKB GABRQ P2RX2 UPK1A MID1 CER1
UTF1 SOX1 TPI1 CD8B CENPI IGLC2 COX8A CACNA1H GABRG3 OR52A1 PRMT8 CACNG5 TBKBP1 NOP10 ATP5F1E APOA1 TSKS SAGE1 NIN SCN10A PRR13 PRKG2 ALOX12 APOA4 ADD2
SLC26A1 DNAH17 CHST7 SLC61A1 PAX4 GPR37L1 TSNAXIP1 HPS6 LDHB PRKACG RAB1A MYBBP1A NEK7 ZNF79 KIAA0319 MC1R

Low expression (120):
- MIA3 (MIA SH3 domain ER export factor 3)
- MED9 (mediator complex subunit 9)
- PRKCSH (PRKCSH beta subunit of glucosidase II)
- CARF (calcium responsive transcription factor)
- MCM3AP-AS1 (MCM3AP antisense RNA 1)
- CDC37L1 (cell division cycle 37 like 1, HSP90 cochaperone)
- MAN2B1 (mannosidase alpha class 2B member 1)
- HIVEP1 (HIVEP zinc finger 1)
- TBC1D31 (TBC1 domain family member 31)
- FMO4 (flavin containing dimethylaniline monoxygenase 4)
- DNAJB4 (DnaJ heat shock protein family (Hsp40) member B4)
- DNAJC4 (DnaJ heat shock protein family (Hsp40) member C4)
- SDF2 (stromal cell derived factor 2)
- ARL6IP5 (ARF like GTPase 6 interacting protein 5)
- KIAA0753 (KIAA0753)
- GMDS (GDP-mannose 4,6-dehydratase)
- UBA7 (ubiquitin like modifier activating enzyme 7)
- ZFTRAF1 (zinc finger TRAF-type and ring finger containing 1)
- SORT1 (sortilin 1)
- GTF3C4 (general transcription factor IIIC subunit 4)
- CCT6B (chaperonin containing TCP1 subunit 6B)
- RWDD3 (RWD domain containing 3)
- GPATCH2 (G-patch domain containing 2)
- IVD (isovaleryl-CoA dehydrogenase)
- AKAP11 (A-kinase anchoring protein 11)
- CRYBB2 (crystallin beta B2)
- ZSCAN32 (zinc finger and SCAN domain containing 32)
- LMBRD1 (LMBR1 domain containing 1)
- RIPK1 (receptor interacting serine/threonine kinase 1)
- DLG1 (discs large MAGUK scaffold protein 1)
- IBTK (inhibitor of Bruton tyrosine kinase)
- FEM1B (fem-1 homolog B)
- ZKSCAN1 (zinc finger with KRAB and SCAN domains 1)
- NAT1 (N-acetyltransferase 1)
- UBA3 (ubiquitin like modifier activating enzyme 3)
- CSNK1G1 (casein kinase 1 gamma 1)
- SALL2 (spalt like transcription factor 2)
- NPAT (nuclear protein, coactivator of histone transcription)
- COMT (catechol-O-methyltransferase)
- PCYT1A (phosphate cytidylyltransferase 1A, choline)
- KYAT1 (kynurenine aminotransferase 1)
- TBL3 (transducin beta like 3)
- YARS1 (tyrosyl-tRNA synthetase 1)
- FER1L4 (fer-1 like family member 4 (pseudogene))
- DOP1A (DOP1 leucine zipper like protein A)
- IFNGR1 (interferon gamma receptor 1)
- PLAC1 (placenta associated 1)
- LEPR (leptin receptor)
- ADORA2A (adenosine A2a receptor)
- BABAM2 (BRISC and BRCA1 A complex member 2)
- ZSCAN26 (zinc finger and SCAN domain containing 26)
- AGL (amylo-alpha-1,6-glucosidase and 4-alpha-glucanotransferase)
- ZKSCAN4 (zinc finger with KRAB and SCAN domains 4)
- REV1 (REV1 DNA directed polymerase)
- SMARCA4 (SWI/SNF related BAF chromatin remodeling complex subunit ATPase 4)
- SDHD (succinate dehydrogenase complex subunit D)
- SMYD3 (SET and MYND domain containing 3)
- TSPAN31 (tetraspanin 31)
- ARID4B (AT-rich interaction domain 4B)
- KIF13B (kinesin family member 13B)
- TUBA3C (tubulin alpha 3c)
- MST1L (macrophage stimulating 1 like (pseudogene))
- PIGB (phosphatidylinositol glycan anchor biosynthesis class B)
- SLC22A14 (solute carrier family 22 member 14)
- UTP14C (UTP14C small subunit processome component)
- FBXL5 (F-box and leucine rich repeat protein 5)
- PDE3B (phosphodiesterase 3B)
- SNAP29 (synaptosome associated protein 29)
- GPALPP1 (GPALPP motifs containing 1)
- TMEM59 (transmembrane protein 59)
- MYLIP (myosin regulatory light chain interacting protein)
- UGGT2 (UDP-glucose glycoprotein glucosyltransferase 2)
- TRMT13 (tRNA methyltransferase 13)
- TRPV6 (transient receptor potential cation channel subfamily V member 6)
- DEPTOR (DEP domain containing MTOR interacting protein)
- RDH11 (retinol dehydrogenase 11)
- ZC3H7A (zinc finger CCCH-type containing 7A)
- DUSP10 (dual specificity phosphatase 10)
- BDH2 (3-hydroxybutyrate dehydrogenase 2)
- GOLGA5 (golgin A5)
- ANKS1A (ankyrin repeat and sterile alpha motif domain containing 1A)
- NUP42 (nucleoporin 42)
- NOAZFP (nucleolar atypical zinc finger)
- CAB39 (calcium binding protein 39)
- RNF10 (ring finger protein 10)
- AUH (AU RNA binding methylglutaconyl-CoA hydratase)
- CRYBG1 (crystallin beta-gamma domain containing 1)
- CTAGE1 (cutaneous T cell lymphoma-associated antigen 1)
- ERP44 (endoplasmic reticulum protein 44)
- NR1H3 (nuclear receptor subfamily 1 group H member 3)
- GAS2 (growth arrest specific 2)
- ZNF510 (zinc finger protein 510)
- CILK1 (ciliogenesis associated kinase 1)
- TMEM38B (transmembrane protein 38B)
- OXTR (oxytocin receptor)
- CCDC15 (coiled-coil domain containing 15)
- OSGEPL1 (O-sialoglycoprotein endopeptidase like 1)
- H2AC6 (H2A clustered histone 6)
- PISD (phosphatidylserine decarboxylase)
- CCNG2 (cyclin G2)
- FAM13A (family with sequence similarity 13 member A)
- CLK3 (CDC like kinase 3)
- GCC1 (GRIP and coiled-coil domain containing 1)
- KATNIP (katanin interacting protein)
- MINDY1 (MINDY lysine 48 deubiquitinase 1)
- MLYCD (malonyl-CoA decarboxylase)
- PRDM10 (PR/SET domain 10)
- DNM3 (dynamin 3)
- FLJ11710
- JUN (Jun proto-oncogene, AP-1 transcription factor subunit)
- BTN3A2 (butyrophilin subfamily 3 member A2)
- PPP1R12A (protein phosphatase 1 regulatory subunit 12A)
- STT3A (STT3 oligosaccharyltransferase complex catalytic subunit A)
- TSC1 (TSC complex subunit 1)
- ZNF34 (zinc finger protein 34)
- SLC9A8 (solute carrier family 9 member A8)
- CEP68 (centrosomal protein 68)
- HIPK2 (homeodomain interacting protein kinase 2)
- MICOS10P1 (MICOS10 pseudogene 1)
- ZNF273 (zinc finger protein 273)
